Organism: Mus musculus
Source: RegNetwork

Targets (4):
- Gata1 (GATA binding protein 1)
- Myc (Myc proto-oncogene, bHLH transcription factor)
- Nol3 (nucleolar protein 3 (apoptosis repressor with CARD domain))
- Spi1 (Spi-1 proto-oncogene)

Regulator: Cebpe (CCAAT/enhancer binding protein epsilon)
